# mitochondrial RNA 5'-end processing

Organism: Homo sapiens
Source: Gene Ontology annotations
Aspect: biological process
Evidence codes: IMP mutant phenotype

Any process involved in forming the mature 5' end of an RNA molecule transcribed from a mitochondrial genome; occurs in the mitochondrion.

Genes annotated directly (2):
- TRMT10C (tRNA methyltransferase 10C, mitochondrial RNase P subunit): involved in, IMP PMID:21593607
- PNPT1 (polyribonucleotide nucleotidyltransferase 1): involved in, IMP PMID:18083837

Further genes annotated to more specific terms (2):
- HSD17B10 (hydroxysteroid 17-beta dehydrogenase 10)
- PRORP (protein only RNase P catalytic subunit)

Identifier: GO:0000964
Parent terms: is a mitochondrial RNA processing; is a RNA 5'-end processing
Child terms with annotated genes: mitochondrial tRNA 5'-end processing (3)
